ubiquinone biosynthesis complex
Mus musculus, Gene Ontology annotations

A protein complex composed of enzymes and accessory factors of the ubiquinone (CoQ) biosynthesis pathway. In E. coli, the complex is composed of seven proteins: UbiE, F, G, H, I, J and K. In eukaryotes, the complex is located on the matrix face of the inner mitochondrial membrane and includes COQ3, COQ4, COQ5, COQ6, COQ7, COQ9.

Identifier: GO:0110142
Synonyms: complex Q; CoQ Biosynthetic Complex; CoQ metabolon; CoQ-synthome; Ubi complex
Parent terms: is a catalytic complex
Aspect: cellular component
Evidence codes: IEA electronic annotation; ISO sequence orthology

Genes annotated directly (1):
- Coq7 (demethyl-Q 7): part of, ISO

Genes annotated directly: part of, IEA; ISO (5):
Coq3, Coq4, Coq5, Coq6, Coq9
